# regulation of DNA-templated transcription elongation

Organism: Homo sapiens
Source: Harmonizome dataset GO Biological Process Annotations 2023
Set type: biological process
Association: gene-biological process associations from curated gene annotations
Measurement: association by literature curation

Any process that modulates the frequency, rate or extent of transcription elongation, the extension of an RNA molecule after transcription initiation and promoter clearance by the addition of ribonucleotides catalyzed by a DNA-dependent RNA polymerase. (Gene Ontology, GO_0032784)

Genes (45):
- THOC5 (THO complex subunit 5)
- ELL3 (elongation factor for RNA polymerase II 3)
- INTS10 (integrator complex subunit 10)
- INTS3 (integrator complex subunit 3)
- TSFM (Ts translation elongation factor, mitochondrial)
- SUPT4H1 (SPT4 homolog, DSIF elongation factor subunit)
- ZNF326 (zinc finger protein 326)
- INTS6 (integrator complex subunit 6)
- ELOA2 (elongin A2)
- INTS13 (integrator complex subunit 13)
- SCAF8 (SR-related CTD associated factor 8)
- SUPT5H (SPT5 homolog, DSIF elongation factor subunit)
- DDX39B (DExD-box helicase 39B)
- ELL (elongation factor for RNA polymerase II)
- ZMYND11 (zinc finger MYND-type containing 11)
- CCAR2 (cell cycle and apoptosis regulator 2)
- INTS2 (integrator complex subunit 2)
- INTS9 (integrator complex subunit 9)
- SETD5 (SET domain containing 5)
- INTS7 (integrator complex subunit 7)
- ERCC6 (ERCC excision repair 6, chromatin remodeling factor)
- INTS1 (integrator complex subunit 1)
- SRCAP (Snf2 related CREBBP activator protein)
- PARP1 (poly(ADP-ribose) polymerase 1)
- LDB1 (LIM domain binding 1)
- WDR43 (WD repeat domain 43)
- INTS4 (integrator complex subunit 4)
- SUPT16H (SPT16 homolog, facilitates chromatin remodeling subunit)
- HMGN1 (high mobility group nucleosome binding domain 1)
- EAF2 (ELL associated factor 2)
- THOC1 (THO complex subunit 1)
- INTS5 (integrator complex subunit 5)
- INTS12 (integrator complex subunit 12)
- WDR82 (WD repeat domain 82)
- CCNT1 (cyclin T1)
- CCNK (cyclin K)
- CCNT2 (cyclin T2)
- ZC3H4 (zinc finger CCCH-type containing 4)
- KAT7 (lysine acetyltransferase 7)
- INTS11 (integrator complex subunit 11)
- HTATSF1 (HIV-1 Tat specific factor 1)
- INTS14 (integrator complex subunit 14)
- ALYREF (Aly/REF export factor)
- INTS8 (integrator complex subunit 8)
- TCEA2 (transcription elongation factor A2)

Link: http://amigo.geneontology.org/amigo/term/GO_0032784
